Organism: Danio rerio
Source: Alliance of Genome Resources disease annotations
Evidence codes: IEA electronic annotation

Associated genes (14):
- phf2 (PHD finger protein 2): implicated via orthology, IEA based on jmjd-1.2 (Cel)
- phf8 (PHD finger protein 8): implicated via orthology, IEA based on jmjd-1.2 (Cel)
- rab39ba (RAB39B, member RAS oncogene family a): implicated via orthology, IEA based on Rab39b (Mmu)
- zfx (zinc finger protein X-linked): implicated via orthology, IEA based on ZFX (Hsa)
- huwe1 (HECT, UBA and WWE domain containing E3 ubiquitin protein ligase 1): implicated via orthology, IEA based on eel-1 (Cel)
- nkap (NFKB activating protein): implicated via orthology, IEA based on NKAP (Hsa)
- kdm7aa (lysine demethylase 7A a): implicated via orthology, IEA based on jmjd-1.2 (Cel)
- caskb (calcium/calmodulin dependent serine protein kinase b): implicated via orthology, IEA based on CASK (Dme)
- taf1 (TAF1 RNA polymerase II, TATA box binding protein (TBP)-associated factor): implicated via orthology, IEA based on TAF1 (Hsa)
- rab39bb (RAB39B, member RAS oncogene family b): implicated via orthology, IEA based on Rab39b (Mmu)
- arxa (aristaless related homeobox a): implicated via orthology, IEA based on Arx (Mmu)
- arxb (aristaless related homeobox b): implicated via orthology, IEA based on Arx (Mmu)
- caska (calcium/calmodulin dependent serine protein kinase a): implicated via orthology, IEA based on CASK (Dme)
- kdm7ab (lysine demethylase 7A b): implicated via orthology, IEA based on jmjd-1.2 (Cel)

Further genes annotated to more specific terms (67):
atrx, hdac8, med12, gria3b, kdm5bb, ap1s2, fgd1, eif2s3, prpsap2, fam50a, rpl10, csnk1da, csnk1e, ddx3xb, pola1, prps1b, hs6st2, rlim, glra2, cul4b, igbp1, iqsec2b, zc4h2, prps1a, ophn1,
kdm5c, kdm5a, csnk1db, ube2al, atp6ap2, las1l, hsd17b10, upf3b, pqbp1, fgd, fgd4b, fgd4a, kdm5ba, ddx3xa, slc9a6b, mecp2, pitx2, nono, clcn4, phf6, arhgap10, stag2a, prpsap1, slc9a7, thoc2,
zdhhc9, wnk3, slc9a6a, stag2b, hnrnph1, cnksr2a, csnk1a1, arhgap42a, usp9, zgc:162858, gria3a, ube2a, sms, rbmx, cnksr2b, hnrnph1l, aff2

Disease: syndromic X-linked intellectual disability
A syndromic intellectual disability characterized by an X-linked inheritance pattern.
Identifier: DOID:0060309
Synonyms: syndromic X-linked mental retardation
Parent terms: is a syndromic intellectual disability; is a X-Linked Intellectual Developmental Disorders
Child terms with annotated genes: Arts syndrome (5); Borjeson-Forssman-Lehmann syndrome (1); Armfield syndrome (1); Renpenning syndrome (1); syndromic X-linked intellectual disability Lubs type (1); syndromic X-linked intellectual disability 5 (2); MEHMO syndrome (1); syndromic X-linked intellectual disability Snyder type (1); Prieto syndrome (1); syndromic X-linked intellectual disability Hedera type (3); syndromic X-linked intellectual disability Najm type (7); syndromic X-linked intellectual disability Claes-Jensen type (4); syndromic X-linked intellectual disability type 10 (1); syndromic X-linked intellectual disability Turner type (1); syndromic X-linked intellectual disability Siderius type (1); Wilson-Turner syndrome (2); Wieacker-Wolff syndrome (1); corpus callosum agenesis-intellectual disability-coloboma-micrognathia syndrome (1); syndromic X-linked intellectual disability 34 (1); syndromic X-linked intellectual disability Nascimento type (2); syndromic X-linked intellectual disability 14 (1); syndromic X-linked intellectual disability Cabezas type (1); syndromic X-linked intellectual disability 94 (2); syndromic X-linked intellectual disability Raymond type (1); Christianson syndrome (2); syndromic X-linked intellectual disability Shashi type (1); X-linked intellectual disability-psychosis-macroorchidism syndrome (1); female-restricted Wieacker-Wolff syndrome (1); syndromic X-linked intellectual disability Pilorge type (1); syndromic X-linked intellectual developmental disorder Bain type (2); X-linked neurodevelopmental disorder with poor or absent speech and behavioral abnormalities (1); syndromic X-linked intellectual developmental disorder, Snijders Blok type (2); syndromic X-linked mental retardation 35 (1); syndromic X-linked mental retardation Hough type (2); Billuart-type X-linked syndromic intellectual developmental disorder (3); X-linked intellectual disability-hypotonic facies syndrome-1 (1); X-linked intellectual developmental disorder 109 (1); syndromic X-linked intellectual disorder Lujan-Fryns-type (1); X-linked mental retardation Gustavson type (1); Van Esch-O'Driscoll syndrome (1); Paganini-Miozzo syndrome (1); X-linked intellectual developmental disorder 108 (1); Mullegama-Klein-Martinez syndrome (2); female-restricted syndromic X-linked intellectual disability 99 (1); Tonne-Kalscheuer syndrome (1); X-linked intellectual disability-short stature-overweight syndrome (1); Raynaud-Claes syndrome (1); Partington syndrome (2); X-linked Aarskog syndrome (4)
